# ACACB

Organism: Homo sapiens
Source: Harmonizome dataset Pathway Commons Protein-Protein Interactions
Set type: interacting protein
Association: protein-protein associations from low-throughput or high-throughput protein-protein interaction data
Measurement: association by data aggregation

acetyl-CoA carboxylase beta. Acetyl-CoA carboxylase (ACC) is a complex multifunctional enzyme system. ACC is a biotin-containing enzyme which catalyzes the carboxylation of acetyl-CoA to malonyl-CoA, the rate-limiting step in fatty acid synthesis. ACC-beta is thought to control fatty acid oxidation by means of the ability of malonyl-CoA to inhibit carnitine-palmitoyl-CoA transferase I, the rate-limiting step in fatty acid uptake and oxidation by mitochondria. ACC-beta may be involved in the regulation of fatty acid oxidation, rather than fatty acid biosynthesis. There is evidence for the presence of two ACC-beta isoforms. [provided by RefSeq, Jul 2008] (NCBI Entrez Gene Database, 32)

Genes (513):
ABCA1, ABCA9, ABCB1, ABRA, ABRAXAS2, ACACA, ACTB, ACTC1, ADAMTS20, ADNP, AGK, AGPAT1, AHNAK, AHNAK2, AIFM2, AJAP1, ALB, ALPK3, ANKRD28, ANKRD44, ANLN, ANXA2, AP4B1, APC, ARFGAP1,
ARG1, ARHGEF2, ARID4B, ARID5B, ATM, ATP5F1C, ATP5PO, ATP6V1D, ATXN2L, BAG2, BAHCC1, BICRA, BPTF, BRD10, BRWD1, BUB1, C1QBP, C4A, CACNA1G, CALCOCO2, CALD1, CALM1, CAPZA1, CAPZB, CAVIN3,
CBFB, CCM2L, CCT2, CCT3, CCT4, CCT5, CCT6A, CCT7, CCT8, CDC26, CDC42, CDC42EP1, CDCA4, CDK5RAP2, CDV3, CENPV, CEP170, CEP192, CEP55, CFAP91, CFL1, CHAF1B, CKAP4, CLEC11A, CLSTN1,
CNOT1, CNOT11, CNOT4, CNTN5, CPM, CPSF2, CROCC, CSF1, CSMD2, CTBP1, CTR9, CYBA, CYP2U1, DACT1, DAZAP1, DCD, DDX17, DDX21, DDX24, DDX3X, DDX47, DDX51, DDX6, DENND3, DENND6B,
DHX58, DIP2B, DIRAS2, DNAH8, DNAJB1, DNAJB12, DPM1, DSP, DUSP15, DYNC1LI1, DYNLRB1, ECH1, EEF1A1, EEF1B2, EHHADH, ELAVL1, ELFN1, EMD, ENO1, ENTR1, EP400, EPC1, EPS8, ERBIN, ERP44,
ETV3, ETV6, EXOSC1, FAF2, FAM117B, FAM193A, FANCM, FASTKD1, FBF1, FERMT3, FLNA, FN1, FOSL2, FOXC2, FRMD6, FRMPD4, FZD10, FZR1, GABRR1, GEMIN5, GFPT1, GIGYF1, GPR158, GRPEL1, GSK3B,
GTF3C4, H1-1, H1-3, H1-4, H2AC4, H2AZ1, H2BC14, H3-3A, H3C2, HADHB, HCFC1, HCFC2, HECTD1, HIRA, HK1, HLCS, HNRNPA2B1, HNRNPC, HNRNPF, HNRNPH1, HNRNPH2, HNRNPK, HNRNPL, HNRNPU, HNRNPUL1,
HOXA10, HOXB5, HSD17B4, HSP90AA1, HSPA1B, HSPA5, HSPA8, HSPA9, HSPB1, HSPD1, IGF2BP2, IGF2BP3, IL16, IL1B, IMMT, INSM1, IQGAP1, IRS4, ITGAL, JUN, JUP, KALRN, KANK2, KARS1, KCNG3,
KIAA0319, KIF12, KIF20B, KLF10, KMT2A, KPNB1, KRI1, KRT1, KRT10, KRT14, KRT16, KRT2, KRT31, KRT32, KRT33B, KRT5, KRT6B, KRT78, KRT81, KRT85, KRT9, LBX2, LCN12, LGALS1, LGALS7B,
LIMS1, LOX, LRP1B, LSM12, LUZP1, MAGEB10, MAGED1, MAGI1, MAP1A, MAP3K1, MAP3K5, MAP3K7, MAP7, MAP7D1, MAST4, MATN4, MATR3, MAX, MCCC1, MCCC2, MCF2L2, MCM4, MCM5, MCTP2, MED12L,
MFHAS1, MIB1, MIDEAS, MKI67, MOV10, MRGBP, MRPL12, MRPL14, MRPL15, MRPL38, MRPS27, MRTFA, MTMR3, MTREX, MTRF1, MUC3A, MUC5AC, MYC, MYL6, MYO18A, MYO1D, NAIP, NAV3, NCBP2, NCOR1,
NCOR2, NEK4, NFATC4, NFIL3, NOMO2, NOTCH2, NPC1L1, NPR1, NPTX2, NRDC, NUFIP2, NUP98, OBSCN, OGT, OPHN1, OTUD4, PABPC1, PADI2, PALD1, PC, PCBP2, PCCA, PCCB, PCMT1, PDHA2,
PDLIM4, PDS5B, PFDN2, PGD, PHF20, PHF6, PITX2, PKM, PLA2G4A, PLEKHG1, PLEKHH1, PLOD1, PLOD2, PML, POLG, POLR3A, POP4, PPA2, PPIP5K2, PPP1R9A, PPP1R9B, PPP2CA, PPP2CB, PPP2R1A, PPP2R1B,
PPP2R2B, PPP2R3B, PPP4C, PPP6C, PPP6R1, PPP6R2, PRDX1, PRDX3, PRDX4, PREX2, PRG4, PRKAA1, PRKAA2, PRKAB2, PRKAG2, PRKAR1B, PRPF40A, PRR11, PRRC2A, PRSS1, PSD4, PSMA3, PSMC1, PSMD2, PTBP1,
QPCTL, R3HCC1, RAB11FIP5, RAD21, RAD50, RAG1, RALGAPA1, RALY, RAN, RASSF8, RBFA, RBFOX2, RBM10, RBM25, RBM39, RBM7, RCN2, RECQL4, RFX7, RIMS2, RPL12, RPL14, RPL17, RPL19, RPL21,
RPL23, RPL24, RPL26L1, RPL30, RPL4, RPL6, RPL7A, RPLP0, RPLP1, RPLP2, RPP30, RPRD2, RPS11, RPS14, RPS16, RPS2, RPS21, RPS27L, RPS4X, RPS6, RPS8, RPS9, RRM1, RRP1B, RUNX1,
RUNX2, S100A7, S100A8, S100A9, SACS, SAMD9L, SBNO2, SDF4, SDHA, SEC11C, SEC16A, SERBP1, SERPINH1, SERTAD4, SETX, SGO2, SH3RF1, SHANK2, SHE, SHKBP1, SIK2, SIPA1L3, SKA1, SKA2, SKA3,
SLC25A10, SMARCA5, SMC1A, SMC3, SMC4, SMC6, SMTN, SMYD4, SNRPD2, SNRPF, SNX18, SNX19, SPATA31H1, SQOR, SRRM2, ST6GALNAC6, SUCLG1, SUCLG2, SUGP2, SYNE1, TAF2, TBK1, TBKBP1, TBL2, TCP1,
TDG, TENM2, TEX2, TMEM131L, TMPO, TMPRSS11A, TNFRSF18, TNPO1, TNR, TNS2, TPH1, TPP1, TRABD2A, TRAK1, TRAP1, TRIM28, TRIM41, TRPM1, TRRAP, TUBA1B, TUBA4A, TUBB, TUBB3, TUBB4B, TUBB6,
TUFM, TXN, UBA1, UBA52, UBC, UBR5, UBTF, UQCRFS1, USP10, USP36, USP48, VIM, WDFY3, WIPF1, XKRX, XYLT1, YAF2, YBX1, YWHAB, YWHAE, YWHAG, YWHAH, YWHAZ, ZBTB18, ZBTB40,
ZC3H18, ZC3H7B, ZC3HAV1, ZCCHC8, ZFHX3, ZFP36, ZNF106, ZNF354B, ZNF541, ZNF586, ZNF703, ZNF740, ZZEF1

Link: http://www.ncbi.nlm.nih.gov/gene/32
